Organism: Mus musculus
Source: Gene Ontology annotations
Aspect: biological process
Evidence codes: ISO sequence orthology

Genes annotated directly (1):
- Grin2a (glutamate receptor, ionotropic, NMDA2A (epsilon 1)): involved in, ISO

GO term: neurotransmitter receptor transport, plasma membrane to endosome
Vesicle-mediated transport of a neurotransmitter receptor vesicle from the plasma membrane to the endosome.
Identifier: GO:0099646
Parent terms: is a protein localization to endosome; is a plasma membrane to endosome transport; is a establishment of protein localization to organelle; is a neurotransmitter receptor transport
